Noonan syndrome
Danio rerio, Alliance of Genome Resources disease annotations

A RASopathy that is characterized by mildly unusual facial features, short stature, heart defects, bleeding problems, skeletal malformations, and many other signs and symptoms.

Identifier: DOID:3490
Synonyms: familial Turner syndrome; female pseudo Turner syndrome; male Turner's syndrome; Male Turner Syndrome; Noonan's syndrome; Noonan Ehmke Syndrome
Parent terms: is a monogenic disease; is a RASopathy; is a congenital heart disease; is a connective tissue disease; is a Craniofacial Abnormalities
Child terms with annotated genes: Noonan syndrome 1 (2); Noonan syndrome 2 (1); Noonan syndrome 3 (5); Noonan syndrome 4 (1); Noonan syndrome 5 (2); Noonan syndrome 6 (1); Noonan syndrome 7 (1); Noonan syndrome 8 (1); Noonan syndrome 9 (1); Noonan syndrome 10 (1); neurofibromatosis-Noonan syndrome (2); Noonan syndrome 13 (1); Noonan syndrome 11 (2); Noonan syndrome 12 (1); Noonan Like Syndrome (3)
Evidence codes: IEA electronic annotation; TAS traceable author statement

Associated genes (20):
- apaf1 (apoptotic peptidase activating factor 1): implicated via orthology, IEA based on Apaf1 (Mmu)
- braf (B-Raf proto-oncogene, serine/threonine kinase): implicated via orthology, IEA based on BRAF (Hsa)
- cbl (Cbl proto-oncogene): implicated, TAS (idv2) PMID:33576334
- igf1 (insulin like growth factor 1): marker via orthology, IEA based on IGF1 (Hsa)
- igfals (insulin like growth factor binding protein, acid labile subunit): marker via orthology, IEA based on IGFALS (Hsa)
- kat6b (lysine acetyltransferase 6B): implicated via orthology, IEA based on Kat6b (Mmu)
- kras (KRas proto-oncogene, GTPase): implicated via orthology, IEA based on KRAS (Hsa)
- lztr1 (leucine zipper like post translational regulator 1): implicated, TAS (zf3274) PMID:31883238 | implicated via orthology, IEA based on LZTR1 (Hsa)
- plat (plasminogen activator, tissue): marker via orthology, IEA based on PLAT (Hsa)
- plg (plasminogen): marker via orthology, IEA based on PLG (Hsa)
- ptpn11a (protein tyrosine phosphatase non-receptor type 11a): implicated via orthology, IEA based on PTPN11 (Hsa), csw (Dme)
- ptpn11b (protein tyrosine phosphatase non-receptor type 11b): implicated via orthology, IEA based on PTPN11 (Hsa), csw (Dme)
- raf1a (Raf-1 proto-oncogene, serine/threonine kinase a): implicated via orthology, IEA based on RAF1 (Hsa)
- raf1b (Raf-1 proto-oncogene, serine/threonine kinase b): implicated via orthology, IEA based on RAF1 (Hsa)
- rasa2 (RAS p21 protein activator 2): implicated via orthology, IEA based on RASA2 (Hsa)
- rit1 (Ras-like without CAAX 1): implicated via orthology, IEA based on RIT1 (Hsa)
- serpine1 (serpin peptidase inhibitor, clade E (nexin, plasminogen activator inhibitor type 1), member 1): marker via orthology, IEA based on SERPINE1 (Hsa)
- sos1 (son of sevenless homolog 1 (Drosophila)): implicated via orthology, IEA based on SOS1 (Hsa)
- spred2a (sprouty related EVH1 domain containing 2a): implicated via orthology, IEA based on SPRED2 (Hsa)
- spred2b (sprouty related EVH1 domain containing 2b): implicated via orthology, IEA based on SPRED2 (Hsa)

Further genes annotated to more specific terms (14):
hrasa, hrasb, mapk1, mrasa, mrasb, nf1a, nf1b, nras, ppp1cb, ppp1cbl, rras2, shoc2, sos2, zgc:55558
